Organism: Mus musculus
Source: miEAA, miRWalk GO mature

microRNAs (68):
- mmu-miR-346-5p
- mmu-miR-210-3p
- mmu-miR-19b-3p
- mmu-miR-124-3p
- mmu-miR-324-3p
- mmu-miR-133a-3p
- mmu-miR-301b-3p
- mmu-miR-155-5p
- mmu-miR-223-3p
- mmu-miR-34b-5p
- mmu-miR-133a-5p
- mmu-miR-30a-5p
- mmu-miR-194-5p
- mmu-miR-184-3p
- mmu-miR-24-3p
- mmu-miR-31-5p
- mmu-miR-34a-5p
- mmu-miR-126a-5p
- mmu-miR-503-5p
- mmu-miR-145a-5p
- mmu-miR-30e-5p
- mmu-miR-27b-3p
- mmu-miR-190a-5p
- mmu-miR-495-3p
- mmu-miR-9-5p
- mmu-miR-150-5p
- mmu-miR-208a-3p
- mmu-miR-425-5p
- mmu-miR-199a-3p
- mmu-miR-30b-5p
- mmu-miR-134-5p
- mmu-miR-26b-5p
- mmu-miR-26a-5p
- mmu-let-7b-5p
- mmu-miR-93-5p
- mmu-miR-132-3p
- mmu-miR-326-3p
- mmu-miR-15a-5p
- mmu-miR-1a-3p
- mmu-miR-122-5p
- mmu-miR-125b-5p
- mmu-miR-340-5p
- mmu-miR-466h-5p
- mmu-miR-146a-5p
- mmu-miR-17-5p
- mmu-miR-139-5p
- mmu-miR-16-5p
- mmu-miR-375-3p
- mmu-miR-297a-5p
- mmu-miR-200a-3p
- mmu-miR-181a-5p
- mmu-miR-33-5p
- mmu-miR-30d-5p
- mmu-miR-182-5p
- mmu-miR-541-5p
- mmu-miR-20b-5p
- mmu-miR-149-5p
- mmu-miR-136-5p
- mmu-miR-126a-3p
- mmu-miR-18a-5p
- mmu-miR-29a-3p
- mmu-miR-7b-5p
- mmu-miR-362-5p
- mmu-miR-486a-5p
- mmu-miR-30c-5p
- mmu-miR-758-3p
- mmu-miR-140-5p
- mmu-miR-23b-3p

microRNA set: GO0006357 regulation of transcription from rna polymerase ii promoter
